# G protein-coupled dopamine receptor signaling pathway

Organism: Gallus gallus
Source: Gene Ontology annotations
Aspect: biological process
Evidence codes: IBA biological aspect of ancestor; IEA electronic annotation

A G protein-coupled receptor signaling pathway initiated by a dopamine binding to its receptor on the surface of a target cell, and ending with the regulation of a downstream cellular process.

Genes annotated directly (4):
- DRD1 (dopamine receptor D1): involved in, IEA
- GNB5 (G protein subunit beta 5): involved in, IBA; IEA
- RGS9 (regulator of G-protein signaling 9): involved in, IBA
- SLC1A1 (solute carrier family 1 member 1): involved in, IEA

Further genes annotated to more specific terms (8):
GNA14 DRD4 GNAL GNAI1 DRD2 A0A8V0Y409 ADCY6 DRD3

Identifier: GO:0007212
Parent terms: is a G protein-coupled receptor signaling pathway; part of cellular response to dopamine
Child terms with annotated genes: adenylate cyclase-activating dopamine receptor signaling pathway (3); adenylate cyclase-inhibiting dopamine receptor signaling pathway (4); phospholipase C-activating dopamine receptor signaling pathway (2)
